Iron Metabolism Disorders
Homo sapiens, Harmonizome dataset CTD Gene-Disease Associations

Link: http://ctdbase.org/detail.go?type=disease&acc=MESH:D019189
Set type: disease
Association: gene-disease associations by manual literature curation
Measurement: association by literature curation

Genes (7):
FTL HMOX1 TFRC MON1A CP SLC11A2 SP1
